spermatogenic failure 41
Danio rerio, Alliance of Genome Resources disease annotations

A spermatogenic failure characterized by oligozoospermia and multiple morphologic abnormalities of the flagella that has material basis in homozygous or compound heterozygous mutation in the CFAP70 gene on chromosome 10q22.2.

Identifier: DOID:0111912
Synonyms: SPGF41
Parent terms: is a autosomal recessive disease; is a spermatogenic failure
Evidence codes: IEA electronic annotation

Associated genes (1):
- cfap70 (cilia and flagella associated protein 70): implicated via orthology, IEA based on CFAP70 (Hsa)
